Organism: Arabidopsis thaliana
Source: Gene Ontology annotations
Aspect: molecular function
Evidence codes: IBA biological aspect of ancestor; IDA direct assay; IEA electronic annotation

Genes annotated directly (2):
- GAPC1: enables, IDA PMID:18820081
- ALDH11A3 (aldehyde dehydrogenase 11A3): enables, IDA PMID:16927206; IEA; IBA

GO term: glyceraldehyde-3-phosphate dehydrogenase (NADP+) (non-phosphorylating) activity
Catalysis of the reaction: D-glyceraldehyde 3-phosphate + H2O + NADP+ = 3-phospho-D-glycerate + 2 H+ + NADPH.
Identifier: GO:0008886
Synonyms: D-glyceraldehyde-3-phosphate:NADP+ oxidoreductase activity; glyceraldehyde 3-phosphate dehydrogenase (NADP); glyceraldehyde-3-phosphate dehydrogenase (NADP); glyceraldehyde-3-phosphate:NADP reductase activity; NADP-glyceraldehyde-3-phosphate dehydrogenase activity; nonphosphorylating glyceraldehyde-3-phosphate dehydrogenase activity
Parent terms: is a aldehyde dehydrogenase (NADP+) activity; is a glyceraldehyde-3-phosphate dehydrogenase (non-phosphorylating, [NAD(P)+] ) activity
